Set: hsa-miR-183
Species: Homo sapiens
Database: Harmonizome dataset TargetScan Predicted Conserved microRNA Targets
Link: http://www.targetscan.org/cgi-bin/targetscan/vert_70/targetscan.cgi?mirg=hsa-miR-183
Set type: microRNA
Association: target gene-microRNA associations predicted using conserved miRNA seed sequences
Measurement: association by computational motif search

Genes (385):
DUSP10, RHPN2, FRMD6, RCN2, NRG1, MACROD2, NEFL, LRP6, PSEN2, JHY, SACS, KCNK10, IPPK, BTG1, SLAIN1, PFN2, ABCB10, GTF2H1, PTPN4, NTN4, TTC7B, ANKRD50, REV1, TMPO, GNG5,
PPP2CA, KIF2A, PPP2CB, PPP2R5C, IDH2, FAM217B, SEL1L, GCLM, BAZ1B, SPRY2, PEX19, PKD2, MAL2, TMEM184C, L3MBTL3, SMCO4, CELF1, CSMD1, KCNK2, CPM, ANKMY2, WDCP, RBMS1, ARHGAP21, ATP2C1,
ROBO2, FCHO2, THAP7, EZR, PCLAF, ABAT, MRC2, IRF1, ICA1, ANKRD13C, MBNL1, CYYR1, CEP170B, LHFPL2, RAB8B, UNC13B, VSX2, IRS1, PLEKHA5, BNIP3L, PIGX, PSMA5, PNPT1, STC1, SRSF2,
DMXL1, TCF12, SLC44A1, TMSB4X, MYO5B, CELF6, CDK5R1, PLAGL2, RREB1, ZHX3, PHF3, SIRPA, MINAR1, RALA, POPDC1, ZMYM2, TMSB4XP8, MAPK8IP1, RORC, CX3CL1, MTA1, SLC35A1, SREK1IP1, MYO1B, BRMS1L,
ZNF770, ZFPM2, ABRAXAS2, ARPP19, AGO2, SESN1, SMIM8, PDCD4, STYX, ARHGAP26, AUTS2, REPS2, TMCC3, FOXP1, KDM2B, PAM, EPHA4, MTMR6, SCYL3, ZDHHC6, XPOT, PKP4, CLCN3, AKAP12, NPAS3,
YAF2, ATL2, ARHGEF37, YPEL5, EEF2, ABI2, SRSF11, TAB3, AGPAT5, CNOT6L, ECPAS, ARHGAP18, JADE2, CTDSPL, PRUNE2, GPCPD1, PDCD6, TOMM70, THSD7B, TMED7, MAPK4, SERP1, PRKCI, ZFYVE26, RNF138,
TCF7L2, RHOBTB1, MAP3K4, GNG12, TPM1, EXOC8, DCC, GSE1, GMFB, SOCS6, KCNJ14, PTDSS1, SLITRK3, EI24, PSD3, PCGF5, USP47, CTDSP1, MED12L, AP3M1, NKAPD1, LMO3, CHD2, SMAD4, PPP2R2A,
ITGB1, ATP13A3, TMSB4Y, MAML1, FOXN2, SMPD3, KLHL28, RNF157, TET1, OSBPL8, ABHD13, RNF2, FOXO1, FNDC3B, SNX1, VPS37A, HEATR1, SLITRK1, VPS37C, ERBIN, NR4A2, FLRT3, AJAP1, STK38L, DAGLA,
CILK1, RPS6KA3, SLC22A23, HS3ST1, LTN1, GPR3, RAB11FIP4, ENY2, NCS1, SNX13, PLCB4, SIK3, C8B, HAPSTR1, ARFGAP2, GARRE1, CD28, PTPDC1, NCK2, CACNA1E, PLPPR2, ZDHHC9, CALN1, ARID4B, KANK1,
SLC25A15, QKI, SAFB, ZEB2, GPAM, SIN3A, ARHGEF18, MAP4K5, TCF4, AGAP3, DIP2A, FHDC1, DGCR2, CERS6, DPP8, DCX, GREM2, MXD4, NRP2, GNAQ, HLF, KHDRBS2, EVI5, INSIG1, RAB21,
MAP3K13, DTNA, ACVR2B, AFF4, TPM3, TSC1, PANK3, MRTFB, SEPTIN7, PNOC, ZEB1, CLIC4, ERP44, PLAG1, RORA, ITGB8, BACH2, SIDT2, YOD1, MED13, NR3C1, PICALM, NUFIP2, BNC2, IRAG1,
ATP2B4, KLHL3, EPB41L5, ELAPOR2, NUDT4, EML4, PPM1E, UNC5D, MTDH, ENAH, NCOR1, ZIC3, ZNF148, PTCH1, SCN2A, RIMBP2, PKNOX2, N4BP2, TNRC6B, SYT1, MAP7D2, CCND2, DDIT4, SLC8A2, TRIM2,
ZNF292, TAOK1, TMEM150A, RAB27B, MEF2C, NFE2L1, SOBP, CELSR3, PDE4D, SPOPL, ADGRL1, VANGL1, USF3, PGRMC2, CPEB2, STXBP4, GNB1, CCDC50, BMI1, CELF2, COMMD3-BMI1, PHF6, FIGNL2, MAP3K2, NRXN3,
STX7, RAD50, CPEB1, SPRED1, SAMD4A, PIM1, CNOT6, FGF9, MARK2, MAPK1IP1L, SLC1A2, BCL11A, ZNF592, NADK2, TXNDC5, XPR1, GPR173, KIF3B, UBFD1, PALM2AKAP2, RHOB, NDST1, PRKCA, RAPH1, SPTBN1,
TET3, SPRY3, ABCA1, ATRN, CNTNAP2, AAK1, KPNA4, SLC25A36, THSD7A, TRHDE, SLC6A6, SMLR1, CAB39, UBE2H, CUX1, MFAP3, NCKAP5L, DUSP4, CSNK1G1, LPP, GATAD2B, RIMKLA, BCL11B, MED1, CAMK2D,
SH3BGRL2, SLC30A8, PLCXD3, INO80D, TEAD1, KCTD15, PIP4K2B, MDM4, PLXNA4, TUB
